TAOK1 (TAO kinase 1)
Homo sapiens, KEA3, mentha library

Content: binding partners from mentha

Interacting proteins (13):
- ABITRAM (actin binding transcription modulator)
- CSNK1E (casein kinase 1 epsilon)
- DYNC1I1 (dynein cytoplasmic 1 intermediate chain 1)
- NTRK1 (neurotrophic receptor tyrosine kinase 1)
- SNW1 (SNW domain containing 1)
- MAP3K7 (mitogen-activated protein kinase kinase kinase 7)
- STK25 (serine/threonine kinase 25)
- STK4 (serine/threonine kinase 4)
- SRBD1 (S1 RNA binding domain 1)
- STK26 (serine/threonine kinase 26)
- WT1 (WT1 transcription factor)
- GEMIN7 (gem nuclear organelle associated protein 7)
- MARK2 (microtubule affinity regulating kinase 2)
